Glioblastoma
Homo sapiens, Enrichr library Rare Diseases AutoRIF ARCHS4 Predictions

Set type: genes associated with a disease
Resource: https://amp.pharm.mssm.edu/geneshot/

Genes (200):
ACP2, ARHGEF11, PPARD, HELZ2, RNASE1, CXCL3, UNC93B1, IL1B, ATF5, KCNN4, AP5Z1, MAP2K3, DHX58, GRINA, ATP13A3, CMTR1, FTL, APH1A, SDF4, SQOR, RAPGEF1, MMP19, PIK3R5, STAB1, ABCD1,
CD274, MMP9, GNAI2, TTYH3, MYH9, SLC2A6, PSAP, SLC4A2, METRNL, EMILIN2, CD163, INSIG1, PHRF1, EHD4, EHD1, TRAPPC10, CREG1, NFKB1, MSC, CH507-9B2.1, FURIN, SOCS3, SIGLEC1, FCGRT, TNFSF9,
TNFRSF1B, IGF2R, SLAMF7, AMPD3, SBNO2, SIRPA, MOB3C, NUCB1, NFKBIE, SEC61A1, CCR5, AHRR, CD40, CLCN7, DENND5A, OGFR, ZC3H12A, CAPG, FAM20C, SPHK1, PLEKHO2, MGAT1, CEBPB, MAFG, ISY1-RAB43,
UPF1, TNIP1, ZDHHC5, IL27, TMEM127, B4GALT5, SZRD1, TFE3, CTSB, PI4K2A, TICAM1, ARHGEF2, NEK6, LILRB4, CTSZ, LAP3, SLC15A3, LGMN, RAB7B, PI4K2B, TOM1, SOD2, ABTB2, ABCC1, CLCF1,
TRIP10, CHPF2, BCL3, FLVCR2, PXDC1, HEXB, VAC14, CHST11, CD68, RAB5C, UBE2Z, NIPAL4, ARHGAP31, NINJ1, OASL, GRN, TBC1D2B, VSIG4, CCRL2, IER3, GRAMD1A, PPIF, NPL, ICAM1, PML,
C1QA, TNF, PPP1R18, SRXN1, TPM4, CYFIP1, CTSD, GAA, LHFPL2, TRIM25, ENG, C1QC, PFKFB3, MYO1E, SNX9, CYP1B1, SLC43A3, ELL, IFNGR2, ELF4, FOLR2, PLAUR, LAMP1, PLEKHM2, LILRB2,
TPRA1, MAPKAPK2, NFKB2, DRAM1, CAPZB, CTSL, MMP14, PDCD1LG2, SRC, USP12, FTH1, TNS3, GM2A, PILRA, DOT1L, TSPAN4, FLII, LACTB, CD14, TNFAIP2, DUSP5, CHMP4B, ADORA2A, RIPK1, PTPN1,
TLN1, TRAF1, PIM3, WDR1, ACOD1, IRAK2, SERPINB2, SEPTIN9, SOCS1, FOSL2, NOP9, TMEM51, IL1RN, IFI30, MYO9B, SPSB1, SUPT6H, ANAPC2, NECTIN2, MAN2B1, RAB35, RNF19B, EPOP, RELB, GPR84
